# SLC26A2

Organism: Homo sapiens
Source: Enrichr library BioPlex 2017
Set type: proteins that physically interact with the named protein or belong to its complex
Resource: http://bioplex.hms.harvard.edu/

Genes (10):
SLC22A16, SLC22A9, LGALS8, LGALS3, VAPB, ERGIC3, ENTREP1, SLC22A6, PMEL, TMEM52B
